Organism: Homo sapiens
Source: Harmonizome dataset HMDB Metabolites of Enzymes
Set type: metabolite
Association: protein-metabolite associations by manual literature curation
Measurement: association by literature curation

Genes (34):
APOA1, P4HB, CETP, PNPLA4, APOA5, APOE, CPT1B, LIPC, CEL, CPT1A, SLC27A1, CES1, PNLIPRP1, APOB, LIPE, MOGAT1, PNPLA3, DGAT2, PLB1, MTTP, LIPG, CD36, APOC3, PNLIP, APOA4,
LIPA, CPT2, LPL, MOGAT3, DGAT1, LIPF, PNLIPRP2, MOGAT2, MGLL

Gene set: TG(18:1(9Z)/20:3(5Z,8Z,11Z)/20:4(8Z,11Z,14Z,17Z))
Link: http://www.hmdb.ca/metabolites/HMDB49956
